GAD Gene-Disease Associations
Organism: Homo sapiens
Source: Harmonizome
Gene-disease associations curated from genetic association studies

body mass; lipids: APOA4, APOA5, F7, F8
  disease cluster belonging to disease group metabolic (Genetic Association Database)
age-related skeletal disorders: KL
  disease cluster belonging to disease group metabolic (Genetic Association Database)
ocular toxoplasmosis; toxoplasmosis, ocular: TLR1, TLR5, TLR9
  disease cluster belonging to disease group unknown (Genetic Association Database)
alzheimer's disease parkinson's disease: TFAM
  disease cluster belonging to disease group neurological (Genetic Association Database)
arteriosclerosis; coronary restenosis; inflammation: IL1B, IL1RN
  disease cluster belonging to disease group cardiovascular (Genetic Association Database)
celiac disease; cystic fibrosis: HLA-DQB1
  disease cluster belonging to disease group immune (Genetic Association Database)
cervical neoplasm; precancerous conditions; uterine cervical neoplasms: MTHFR, TNF
  disease cluster belonging to disease group cancer (Genetic Association Database)
atherosclerosis; myocardial ischemia: ZNF202
  disease cluster belonging to disease group cardiovascular (Genetic Association Database)
visual field defects: OAT
body mass (bwt, weight gain, bmi); fertility: FTO
  disease cluster belonging to disease group metabolic (Genetic Association Database)
albuminuria; diabetic nephropathies; diabetic nephropathy: ACE
  disease cluster belonging to disease group unknown (Genetic Association Database)
neoplasm recurrence, local; urinary bladder neoplasms: FGFR3
  disease cluster belonging to disease group cancer (Genetic Association Database)
panic disorder; migraine: DRD1, DRD2, DRD3, DRD5
  disease cluster belonging to disease group psych (Genetic Association Database)
nephropathy, diabetic; diabetes, type 1: HSD11B2
  disease cluster belonging to disease group immune (Genetic Association Database)
systemic juvenile idiopathic arthritis: IL6, UNC13D
  disease cluster belonging to disease group immune (Genetic Association Database)
blood pressure, arterial; heart rate; adrenaline; coronary flow velocity; ecg; noradrenaline: ADRA1A, ADRA2B, ADRB1, ADRB2
  disease cluster belonging to disease group cardiovascular (Genetic Association Database)
nonsyndromic deafness dfnb3: MYO15A
  disease cluster belonging to disease group other (Genetic Association Database)
brain hemorrhage; cerebrovascular disease; thrombosis, deep vein: GNAS
  disease cluster belonging to disease group cardiovascular (Genetic Association Database)
granulomatous disease, chronic; sarcoidosis; syndrome: NOD2
  disease cluster belonging to disease group immune (Genetic Association Database)
esophageal cancer and gastric cardiac carcinoma: NQO1
  disease cluster belonging to disease group cancer (Genetic Association Database)
diabetes mellitus, type 2; insulin resistance; liver diseases: ADIPOR1, ADIPOR2
  disease cluster belonging to disease group metabolic (Genetic Association Database)
na/k atpase activity: ATP1A1
  disease cluster belonging to disease group other (Genetic Association Database)
increased circulating high density lipoprotein cholesterol levels: APOA1
  disease cluster belonging to disease group metabolic (Genetic Association Database)
carcinoma, squamous cell; leukoplakia; mouth neoplasms; squamous cell carcinoma: TP53
  disease cluster belonging to disease group cancer (Genetic Association Database)
helicobacter infections; pancreatic neoplasm; pancreatic neoplasms: ABO
  disease cluster belonging to disease group cancer (Genetic Association Database)
hantavirus infections: HLA-A, HLA-B, HLA-DQB1, HLA-DRB1
  disease cluster belonging to disease group infection (Genetic Association Database)
diabetes mellitus, type 2; glucose intolerance; prediabetic state: WFS1
  disease cluster belonging to disease group metabolic (Genetic Association Database)
skin color: ASIP, MC1R
  disease cluster belonging to disease group unknown (Genetic Association Database)
arthritis, rheumatoid; degenerative arthropathy ; osteoarthritis; rheumatoid arthritis: HLA-DRB1
  disease cluster belonging to disease group immune (Genetic Association Database)
left ventricular structure: TH
  disease cluster belonging to disease group cardiovascular (Genetic Association Database)
